# KEL

Organism: Homo sapiens
Source: Harmonizome dataset Pathway Commons Protein-Protein Interactions
Set type: interacting protein
Association: protein-protein associations from low-throughput or high-throughput protein-protein interaction data
Measurement: association by data aggregation

Kell blood group, metallo-endopeptidase. This gene encodes a type II transmembrane glycoprotein that is the highly polymorphic Kell blood group antigen. The Kell glycoprotein links via a single disulfide bond to the XK membrane protein that carries the Kx antigen. The encoded protein contains sequence and structural similarity to members of the neprilysin (M13) family of zinc endopeptidases. [provided by RefSeq, Jul 2008] (NCBI Entrez Gene Database, 3792)

Genes (8):
CUL3, EDN1, EDN2, EDN3, EWSR1, TUBA1A, UBC, XK

Link: http://www.ncbi.nlm.nih.gov/gene/3792
